histone H2AK119 ubiquitin ligase activity
Xenopus laevis, Gene Ontology annotations

Catalysis of the transfer of a ubiquitin molecule to histone 2A at the lysine-119 residue.

Identifier: GO:0140862
Synonyms: histone H2A-K119 ubiquitin ligase activity; histone ubiquitin ligase activity (H2A-K119 specific)
Parent terms: is a histone H2A ubiquitin ligase activity
Aspect: molecular function
Evidence codes: ISS sequence or structural similarity

Genes annotated directly (2):
- ring1.L (ring finger protein 1 L homeolog): enables, ISS
- ring1.S (ring finger protein 1 S homeolog): enables, ISS
